Organism: Homo sapiens
Source: Enrichr library BioPlex 2017
Set type: proteins that physically interact with the named protein or belong to its complex
Resource: http://bioplex.hms.harvard.edu/

Genes (45):
- ADH7 (alcohol dehydrogenase 7 (class IV), mu or sigma polypeptide)
- SBSN (suprabasin)
- TGOLN2 (trans-golgi network protein 2)
- NPY2R (neuropeptide Y receptor Y2)
- A2ML1 (alpha-2-macroglobulin like 1)
- SERPINB13 (serpin family B member 13)
- OPRM1 (opioid receptor mu 1)
- CHRM3 (cholinergic receptor muscarinic 3)
- SERPINB2 (serpin family B member 2)
- LORICRIN (loricrin cornified envelope precursor protein)
- POF1B (POF1B actin binding protein)
- JUP (junction plakoglobin)
- NCCRP1 (NCCRP1, F-box associated domain containing)
- FLG (filaggrin)
- SDR9C7 (short chain dehydrogenase/reductase family 9C member 7)
- NEFH (neurofilament heavy chain)
- CRYAB (crystallin alpha B)
- IVL (involucrin)
- ECM1 (extracellular matrix protein 1)
- PLBD1 (phospholipase B domain containing 1)
- KLK5 (kallikrein related peptidase 5)
- UBR4 (ubiquitin protein ligase E3 component n-recognin 4)
- CALML3 (calmodulin like 3)
- C5AR2 (complement C5a receptor 2)
- HLA-B (major histocompatibility complex, class I, B)
- PI4KAP1 (phosphatidylinositol 4-kinase alpha pseudogene 1)
- KLK7 (kallikrein related peptidase 7)
- DSG1 (desmoglein 1)
- SDC2 (syndecan 2)
- RNASE7 (ribonuclease A family member 7)
- FAM174A (family with sequence similarity 174 member A)
- DUSP14 (dual specificity phosphatase 14)
- EVPL (envoplakin)
- SERPINB7 (serpin family B member 7)
- CD79B (CD79b molecule)
- CA14 (carbonic anhydrase 14)
- TYMP (thymidine phosphorylase)
- DSC2 (desmocollin 2)
- SERPINA12 (serpin family A member 12)
- HAL (histidine ammonia-lyase)
- TGM1 (transglutaminase 1)
- RGS20 (regulator of G protein signaling 20)
- CDSN (corneodesmosin)
- CD83 (CD83 molecule)
- S100A9 (S100 calcium binding protein A9)

Set: PI4KA
